# VPS52

Organism: Homo sapiens
Source: Harmonizome dataset NURSA Protein-Protein Interactions
Set type: interacting protein
Association: protein-protein associations by co-occurrence of proteins in complexes recovered using IP-MS
Measurement: protein complex by immuno-precipitation followed by mass spectrometry

vacuolar protein sorting 52 homolog (S. cerevisiae). This gene encodes a protein that is similar to the yeast suppressor of actin mutations 2 gene. The yeast protein forms a subunit of the tetrameric Golgi-associated retrograde protein complex that is involved in vesicle trafficking from from both early and late endosomes, back to the trans-Golgi network. This gene is located on chromosome 6 in a head-to-head orientation with the gene encoding ribosomal protein S18. Alternative splicing results in multiple transcript variants. [provided by RefSeq, Jan 2014] (NCBI Entrez Gene Database, 6293)

Genes (1):
- HEATR5A (HEAT repeat containing 5A)

Link: http://www.ncbi.nlm.nih.gov/gene/6293
